Organism: Mus musculus
Source: miEAA, GO Annotations indirect mature

microRNAs (67):
- mmu-let-7b-5p
- mmu-miR-10a-5p
- mmu-miR-10b-5p
- mmu-miR-1193-3p
- mmu-miR-1195
- mmu-miR-124-3p
- mmu-miR-129-5p
- mmu-miR-136-5p
- mmu-miR-139-5p
- mmu-miR-149-5p
- mmu-miR-17-5p
- mmu-miR-181a-5p
- mmu-miR-1843a-5p
- mmu-miR-190a-5p
- mmu-miR-1967
- mmu-miR-1971
- mmu-miR-1981-5p
- mmu-miR-19b-3p
- mmu-miR-223-3p
- mmu-miR-26a-5p
- mmu-miR-290a-5p
- mmu-miR-292a-5p
- mmu-miR-297a-5p
- mmu-miR-298-5p
- mmu-miR-299a-3p
- mmu-miR-29a-3p
- mmu-miR-29b-3p
- mmu-miR-29c-3p
- mmu-miR-3067-5p
- mmu-miR-3082-5p
- mmu-miR-3089-5p
- mmu-miR-3092-3p
- mmu-miR-31-5p
- mmu-miR-3100-5p
- mmu-miR-3110-5p
- mmu-miR-320-3p
- mmu-miR-324-3p
- mmu-miR-329-3p
- mmu-miR-339-5p
- mmu-miR-340-5p
- mmu-miR-34b-5p
- mmu-miR-34c-5p
- mmu-miR-361-5p
- mmu-miR-362-3p
- mmu-miR-374b-5p
- mmu-miR-411-5p
- mmu-miR-434-3p
- mmu-miR-450b-3p
- mmu-miR-451a
- mmu-miR-466i-3p
- mmu-miR-466q
- mmu-miR-5099
- mmu-miR-5125
- mmu-miR-5135
- mmu-miR-541-5p
- mmu-miR-665-3p
- mmu-miR-692
- mmu-miR-696
- mmu-miR-709
- mmu-miR-741-3p
- mmu-miR-758-3p
- mmu-miR-760-5p
- mmu-miR-770-3p
- mmu-miR-7b-5p
- mmu-miR-804
- mmu-miR-873a-5p
- mmu-miR-9-5p

microRNA set: vesicle fusion (GO:0006906)
